# decreased trabecular bone connectivity density

Organism: Mus musculus (genes given as human orthologs)
Source: Harmonizome dataset MPO Gene-Phenotype Associations
Set type: phenotype
Association: gene-phenotype associations from phenotyping studies of knockout mice
Measurement: association by various assays depending on phenotype

reduction in the extent of attachments between trabeculae; it may be expressed in ratios of nodes to free ends, trabecular bone pattern factor, and related measures (Mammalian Phenotype Ontology, MP_0010933)

Genes (9):
- CLDN18 (claudin 18)
- WWOX (WW domain containing oxidoreductase)
- VCP (valosin containing protein)
- ABCB4 (ATP binding cassette subfamily B member 4)
- TMEM119 (transmembrane protein 119)
- FIG4 (FIG4 phosphoinositide 5-phosphatase)
- CHSY1 (chondroitin sulfate synthase 1)
- SUCO (SUN domain containing ossification factor)
- ANKH (ANKH inorganic pyrophosphate transport regulator)

Link: http://www.informatics.jax.org/searches/Phat.cgi?id=MP:0010933
